# GOCC_INTERLEUKIN_1_RECEPTOR_COMPLEX

Organism: Homo sapiens
Source: MSigDB 2026.2.Hs, GO cellular component

interleukin-1 receptor complex

Members (5):
- IL1A (interleukin 1 alpha)
- IL1B (interleukin 1 beta)
- IL1R1 (interleukin 1 receptor type 1)
- IL1R2 (interleukin 1 receptor type 2)
- IL1RAP (interleukin 1 receptor accessory protein)

Exact source: GO:0045323
